MP:0004256 abnormal maternal decidual layer morphology
Mus musculus, Enrichr library MGI Mammalian Phenotype 2017

Set type: genes associated with a phenotype

Genes (12):
Akt1, Cbs, Comt, Cr1l, Egfr, Elavl1, Ifng, Il2rg, Ptp4a2, Smchd1, Tyrobp, Wnt6
